GO term: chordate embryonic development
Species: Homo sapiens
Database: Gene Ontology annotations
Description: The process whose specific outcome is the progression of the embryo over time, from zygote formation through a stage including a notochord and neural tube until birth or egg hatching.
Identifier: GO:0043009
Parent terms: is a embryo development ending in birth or egg hatching
Child terms with annotated genes: in utero embryonic development (75); somitogenesis (19); neural plate development (2); neural crest formation (14); neural tube development (60); embryonic skeletal system development (63); pharyngeal system development (25)
Aspect: biological process
Evidence codes: IBA biological aspect of ancestor; IEA electronic annotation; TAS traceable author statement

Genes annotated directly (2):
- CHD7 (chromodomain helicase DNA binding protein 7): involved in, IBA
- FGFR1 (fibroblast growth factor receptor 1): involved in, TAS PMID:15863030

Genes annotated directly: involved in, IEA (6):
PKD1, LRP6, FGFR2, TRIP6, CASP8, PKD2

Further genes annotated to more specific terms (217):
KIAA1217 PROX1 WNT11 LMO4 DLX6 VASP VPS54 HEY1 CRB2 NKX2-6 NBN PDGFB HOXA2 FOLR1 ATF2 COBL SCRIB WDR74 PEF1 FLCN CTNNB1 EDNRA PLXNB2 IRX5 ACVR1C
SOX9 BCL10 DYNC2I1 HOXD11 HOXB9 EIF4A3 LRP2 E2F8 DLX1 HOXD3 TGFB2 NASP BMP5 UCMA VANGL2 FUT8 TFAP2A NPM2 GRHL2 HDAC3 TGFBR1 HOXC9 BAP1 TSC2 SRF
GRHL3 IGF2 RIPPLY3 SULF1 SOX15 HEY2 PLXNA2 HES5 HOXD9 CHRD OSR1 OSR2 SIX1 MESP1 FOXC1 FURIN DVL1 NIPBL MEGF8 EOMES DEAF1 WNT8A PCSK5 SEMA3C DLX4
POU5F1 RIPPLY1 TBX2 PDGFRA KDM2B PAX2 PRICKLE1 FUZ NOG SLC39A12 DLX2 NKX3-1 DSCAML1 GGNBP2 BMPR1A HOXA11 TAF10 RBPJ ISL1 ASCL2 RALA PHACTR4 MYH6 FOXF1 HOPX
DLX5 DLX3 NOLC1 ZNF358 LIG4 ZP3 VEGFA KBTBD8 MESP2 RBP4 DLC1 FOXC2 SKI RIPPLY2 MT-ND4 HAND2 HINFP NR5A2 GCM1 FOXI3 STIL WDPCP ATP6AP2 HOXC4 ARNT2
TCAP WNT5A HOXA3 CNOT2 ALDH1A2 TGFB3 GLI2 TCOF1 HOXB4 MARCKS COL1A1 IFT122 BMP7 MBNL1 SEMA4C KLHL12 ADAM10 GATA3 SOX8 CTDSPL2 XYLT1 TBX1 HORMAD1 HOXA4 CELSR1
HOXC11 HOXA1 DACT1 ALX1 DLL1 PLK4 ZNF850 E2F7 HOXD4 BMP2 WNT9A SULF2 TRIM71 PDCD6 MTHFD1 ZPR1 LFNG WNT7B HES1 SLC2A10 COL2A1 TFAP2C HOXB3 TBXT TET1
EDN1 CNOT3 TGFBR2 FOXB1 NKX2-5 SSBP3 TRAF6 MTHFR INTU HOXA9 PRICKLE2 MTHFD1L SOX11 ARL13B TGFB1 LHX1 POLR1B DSP UPB1 TMEM107 CUL4A TFEB SIX4 IFITM5 TMED2
BMP4 CNOT1 NRBP1 GSC PTPRR BBS4 COL3A1 TWIST1 DVL2 KAT5 PPP2R3A TBX18 ZNF568 HAND1 FOXD3 ZIC3 PTCH1
